# craniofaciocardiohepatic syndrome

Organism: Rattus norvegicus
Source: Rat Genome Database disease ontology annotations
Evidence codes: ISO sequence orthology

A syndrome characterized by orofacial clefting, congenital heart disease, tall stature with variable dysmorphic features, gastrointestinal involvement, and developmental delay that has material basis in heterozygous mutation in the AMOTL1 gene on chromosome 11q21.

Genes annotated directly (1):
- Amotl1 (angiomotin-like 1): ISO from OMIM; ISO from ClinVar PMID:25741868

Identifier: DOID:0070791
Synonyms: CFCHS
Parent terms: is a orofacial cleft; is a autosomal dominant disease; is a congenital heart disease; is a liver disease
